Organism: Rattus norvegicus
Source: Gene Ontology annotations
Aspect: cellular component
Evidence codes: IBA biological aspect of ancestor; IEA electronic annotation; ISO sequence orthology; ISS sequence or structural similarity; TAS traceable author statement

Genes annotated directly (5):
- Cd14 (CD14 molecule): part of, TAS PMID:12218159; ISS; IBA; ISO
- Hspd1 (heat shock protein family D (Hsp60) member 1): part of, ISO
- Ly96 (lymphocyte antigen 96): part of, IEA; ISO
- Tlr4: part of, ISS; IBA; ISO
- Tril (TLR4 interactor with leucine-rich repeats): part of, IBA; IEA; ISO

GO term: lipopolysaccharide receptor complex
A multiprotein complex that consists of at least three proteins, CD14, TLR4, and MD-2, each of which is glycosylated and which functions as a lipopolysaccharide (LPS) receptor that primes the innate immune response against bacterial pathogens.
Identifier: GO:0046696
Synonyms: LPS receptor complex
Parent terms: is a signaling receptor complex; is a membrane protein complex
